L-histidine
Homo sapiens, DSigDB

Evidence: PubChem bioassay activity

Targets (1):
- EHMT2 (euchromatic histone lysine methyltransferase 2): Potency 5.9728 uM
